# gastrointestinal stromal tumor

Organism: Homo sapiens
Source: Alliance of Genome Resources disease annotations
Evidence codes: IAGP association of genotype and phenotype; IEA electronic annotation; IEP expression pattern; IGI genetic interaction; IMP mutant phenotype

All tumors in the GASTROINTESTINAL TRACT arising from mesenchymal cells (MESODERM) except those of smooth muscle cells (LEIOMYOMA) or Schwann cells (SCHWANNOMA).

Associated genes (15):
- BAG6 (BAG cochaperone 6): marker, IEP PMID:28197361
- BRAF (B-Raf proto-oncogene, serine/threonine kinase): implicated via orthology, IEA based on Braf (Mmu)
- CSF1R (colony stimulating factor 1 receptor): implicated, IGI PMID:21171987
- KIT (KIT proto-oncogene, receptor tyrosine kinase): implicated via orthology, IEA based on Kit (Mmu) | implicated, IAGP PMID:30983504; IGI PMID:21132270; IAGP
- MIR221 (microRNA 221): implicated, IGI PMID:21132270
- MIR222 (microRNA 222): implicated, IAGP PMID:30983504; IGI PMID:21132270
- NF2 (NF2, moesin-ezrin-radixin like (MERLIN) tumor suppressor): implicated, IAGP PMID:11123422
- SDHA (succinate dehydrogenase complex flavoprotein subunit A): implicated via orthology, IEA based on SDH1 (Sce)
- SDHB (succinate dehydrogenase complex iron sulfur subunit B): implicated, IAGP
- SDHC (succinate dehydrogenase complex subunit C): implicated, IAGP
- SETD2 (SET domain containing 2, histone lysine methyltransferase): implicated, IAGP PMID:26338826
- SHH (sonic hedgehog signaling molecule): marker, IEP PMID:17007023
- SLCO1B3 (solute carrier organic anion transporter family member 1B3): implicated, IAGP PMID:29054076
- STIM1 (stromal interaction molecule 1): implicated, IMP PMID:29957833
- TERT (telomerase reverse transcriptase): implicated, IAGP PMID:26372813

Further genes annotated to more specific terms (1):
- SDHD (succinate dehydrogenase complex subunit D)

Identifier: DOID:9253
Synonyms: GANT; gastrointestinal stromal neoplasm; gastrointestinal stromal neoplasms; Gastrointestinal Stromal Sarcoma; gastrointestinal stromal tumors; gastrointestinal stromal tumour
Parent terms: is a gastrointestinal system cancer; is a Connective Tissue Neoplasms; is a Gastrointestinal Neoplasms
Child terms with annotated genes: Carney-Stratakis syndrome (3)
